GO term: cellular response to methyl methanesulfonate
Species: Rattus norvegicus
Database: Gene Ontology annotations
Description: Any process that results in a change in state or activity of a cell (in terms of movement, secretion, enzyme production, gene expression, etc.) as a result of a methyl methanesulfonate (MMS) stimulus.
Identifier: GO:0072703
Synonyms: cellular response to MMS
Parent terms: is a response to methyl methanesulfonate; is a cellular response to oxygen-containing compound
Aspect: biological process
Evidence codes: IEP expression pattern; ISO sequence orthology

Genes annotated directly (2):
- Ppp1r15a (protein phosphatase 1, regulatory subunit 15A): involved in, IEP PMID:9811446
- Tp53inp1 (tumor protein p53 inducible nuclear protein 1): acts upstream of or within, ISO
